# Li-Fraumeni syndrome 1

Organism: Rattus norvegicus
Source: Rat Genome Database disease ontology annotations
Evidence codes: ISO sequence orthology; ISS sequence or structural similarity

A Li-Fraumeni syndrome that has material basis in heterozygous mutation in the TP53 gene on chromosome 17p13.1.

Genes annotated directly (4):
- Chek2 (checkpoint kinase 2): ISO from ClinVar PMID:10617473
- Supt16h (SPT16 homolog, facilitates chromatin remodeling subunit): ISO from ClinVar PMID:25741868
- Thumpd1 (THUMP domain 1 NAT10 acetyltransferase adaptor): ISO from OMIM
- Tp53 (tumor protein p53): ISO from OMIM; ISO from ClinVar PMID:10206274; ISO from ClinVar PMID:23484829; 2 more

Identifier: DOID:0111503
Synonyms: LFS1
Parent terms: is a Li-Fraumeni syndrome
